Compounds and their targets, DGIdb
Organism: Homo sapiens
Each line gives the genes, then the name.

SMPD1 (inhibitor; GuideToPharmacology) -> COMPOUND 21B [PMID: 31944697]
SMS (TTD) -> 2-HYDROXYOLEIC ACID
SMYD2 (inhibitor; GuideToPharmacology) -> LLY-507
SMYD2 (inhibitor; GuideToPharmacology) -> BAY-598
SMYD2 (inhibitor; GuideToPharmacology) -> AZ505
SNAP25 (cleavage, inhibitor; ChEMBL, TEND, TTD, TdgClinicalTrial); CALCA (PharmGKB) -> INCOBOTULINUMTOXINA
SNAP25 (cleavage; ChEMBL) -> PRABOTULINUMTOXIN A
SNAP25 (cleavage; ChEMBL) -> TRENIBOTULINUMTOXINE
SNAP91 (TTD); SCN5A (TdgClinicalTrial); CALM1 (TEND) -> APRINDINE
SNCA (DTC) -> LICARIN A
SNCA (DTC) -> N-(3-CARBOXYPHENYL)RHODANINE
SNCA (DTC) -> CALCDPWW
SNCA (DTC) -> TDR77403
SNCA (DTC); POLK (DTC) -> N-(4-CARBOXYPHENYL)RHODANINE
SNCA (TTD) -> Posiphen R-phenserine
SNCA (TTD) -> NPT-200-11
SNCA (TTD) -> MEDI1341
SNCA (binder; ChEMBL, TTD) -> PRASINEZUMAB
SNCA (inhibitor; ChEMBL, TTD) -> CINPANEMAB
SOAT1 (TTD) -> NEVANIMIBE HYDROCHLORIDE
SOAT1 (inhibitor; ChEMBL) -> BENFLUOREX
SOAT1 (inhibitor; ChEMBL) -> NEVANIMIBE
SOAT1 (inhibitor; ChEMBL); SOAT2 (inhibitor; ChEMBL); CES1 (TTD) -> PACTIMIBE
SOD1 (PharmGKB, TdgClinicalTrial) -> TOFERSEN
SOD2 (PharmGKB) -> Antifungals For Systemic Use
SOD2 (PharmGKB) -> Antimycobacterials
SOD2 (PharmGKB) -> Analgesics and anesthetics
SOS1 (GuideToPharmacology) -> BAY-293
SOS1 (GuideToPharmacology) -> COMPOUND 37 [PMID: 36384290]
SOS1 (GuideToPharmacology) -> MRTX0902
SOS1 (agonist; GuideToPharmacology) -> SOS1 PROTAC 9D
SOST (TTD) -> BPS-804
SOST (TTD) -> AMG 167
SOST (inhibitor; ChEMBL) -> SETRUSUMAB
SOST (inhibitor; ChEMBL) -> ANTI-SCLEROSTIN
SOST (inhibitor; ChEMBL) -> AMG-167
SOST (inhibitor; ChEMBL, TTD) -> BLOSOZUMAB
SOST (inhibitor; ChEMBL, TTD) -> ROMOSOZUMAB
SP1 (TTD) -> TERAMEPROCOL
SPHK1 (DTC) -> VPC45129
